# replication fork protection complex (GO:0031298)

Organism: Homo sapiens
Source: miEAA, GO Annotations indirect mature

microRNAs (94):
hsa-miR-4649-3p, hsa-miR-219a-2-3p, hsa-miR-3149, hsa-miR-3975, hsa-miR-377-5p, hsa-miR-6890-3p, hsa-miR-122b-5p, hsa-miR-6889-3p, hsa-miR-186-5p, hsa-miR-766-3p, hsa-miR-877-3p, hsa-miR-6499-3p, hsa-miR-20b-3p, hsa-miR-3926, hsa-miR-3664-3p, hsa-miR-6720-5p, hsa-miR-4727-3p, hsa-miR-183-5p, hsa-miR-2467-3p, hsa-miR-5001-3p, hsa-miR-4695-5p, hsa-miR-5089-5p, hsa-miR-4421, hsa-miR-3612, hsa-miR-650,
hsa-miR-4722-5p, hsa-miR-1270, hsa-miR-635, hsa-miR-508-5p, hsa-miR-6807-5p, hsa-miR-665, hsa-miR-4793-3p, hsa-miR-1225-3p, hsa-miR-506-3p, hsa-miR-23a-5p, hsa-miR-3714, hsa-miR-4507, hsa-miR-3940-3p, hsa-miR-6849-5p, hsa-miR-6839-3p, hsa-miR-548s, hsa-miR-6086, hsa-miR-3190-5p, hsa-miR-510-5p, hsa-miR-4460, hsa-miR-1233-3p, hsa-miR-324-5p, hsa-miR-2114-5p, hsa-miR-3167, hsa-miR-6849-3p,
hsa-miR-3681-5p, hsa-miR-5588-3p, hsa-miR-10b-5p, hsa-miR-1227-3p, hsa-miR-219b-3p, hsa-miR-6774-5p, hsa-miR-4772-3p, hsa-miR-455-3p, hsa-miR-2682-3p, hsa-miR-1304-3p, hsa-miR-320b, hsa-miR-6748-3p, hsa-miR-4768-3p, hsa-miR-484, hsa-miR-3910, hsa-miR-512-5p, hsa-miR-302f, hsa-miR-4683, hsa-miR-23b-5p, hsa-miR-5699-3p, hsa-miR-4257, hsa-miR-6771-5p, hsa-miR-620, hsa-miR-891a-3p, hsa-miR-6512-3p,
hsa-miR-1827, hsa-miR-6516-5p, hsa-miR-6781-3p, hsa-miR-1910-3p, hsa-miR-3940-5p, hsa-miR-16-5p, hsa-miR-99b-5p, hsa-miR-124-3p, hsa-miR-940, hsa-miR-4252, hsa-miR-6808-5p, hsa-miR-876-5p, hsa-miR-6746-5p, hsa-miR-6840-3p, hsa-miR-6511a-5p, hsa-miR-7977, hsa-miR-6893-5p, hsa-miR-615-3p, hsa-miR-7703
